Organism: Rattus norvegicus
Source: Gene Ontology annotations
Aspect: biological process
Evidence codes: IEA electronic annotation; IMP mutant phenotype; ISO sequence orthology

Genes annotated directly (3):
- Gad1 (glutamate decarboxylase 1): involved in, IMP PMID:33293518
- Gria1 (glutamate ionotropic receptor AMPA type subunit 1): involved in, IMP PMID:21613507
- Vps35 (VPS35 retromer complex component): involved in, IEA; ISO

GO term: positive regulation of locomotion involved in locomotory behavior
Any process that increases the frequency, rate, or extent of the self-propelled movement of a cell or organism from one location to another in a behavioral context; the aspect of locomotory behavior having to do with movement.
Identifier: GO:0090326
Parent terms: is a positive regulation of locomotion; is a positive regulation of behavior; is a regulation of locomotion involved in locomotory behavior
Regulates: positively regulates locomotion involved in locomotory behavior
